# complex cortical dysplasia with other brain malformations 14A

Organism: Rattus norvegicus
Source: Alliance of Genome Resources disease annotations
Evidence codes: IEA electronic annotation

A complex cortical dysplasia with other brain malformations that is characterized by a global developmental delay with impaired intellectual development, motor delay, poor speech development, and early-onset seizures, often focal or atypical absence and that has material basis in homozygous mutation in the ADGRG1 gene on chromosome 16q21.

Associated genes (1):
- Adgrg1 (adhesion G protein-coupled receptor G1): implicated via orthology, IEA based on ADGRG1 (Hsa)

Identifier: DOID:0080922
Synonyms: BFPP; bilateral frontoparietal polymicrogyria; CDCBM14A; cerebellar ataxia with neuronal migration defect; complex cortical dysplasia with other brain malformations 14A, (bilateral frontoparietal)
Parent terms: is a autosomal recessive disease; is a polymicrogyria; is a complex cortical dysplasia with other brain malformations
